Compound: Cratoxylone
Species: Homo sapiens
Database: Probes & Drugs

Targets (5):
- GAA (alpha glucosidase): biochemical pActivity 4.56
- MGAM (maltase-glucoamylase): biochemical pActivity 4.56
- MGAM2 (maltase-glucoamylase 2 (putative)): biochemical pActivity 4.56
- PTPN1 (protein tyrosine phosphatase non-receptor type 1): biochemical pActivity 4.63
- SI (sucrase-isomaltase): biochemical pActivity 4.56
